# M. musculus

Organism: Mus musculus
Source: miEAA, MirGeneDB node family precursor

microRNAs (41):
mmu-mir-3081, mmu-mir-3066, mmu-mir-1948, mmu-mir-3110, mmu-mir-3093, mmu-mir-1953, mmu-mir-3073b, mmu-mir-7647, mmu-mir-1930, mmu-mir-3086, mmu-mir-1934, mmu-mir-3067, mmu-mir-3101, mmu-mir-3080, mmu-mir-1933, mmu-mir-1198, mmu-mir-1960, mmu-mir-3079, mmu-mir-3092, mmu-mir-3058, mmu-mir-3105, mmu-mir-701, mmu-mir-1964, mmu-mir-3057, mmu-mir-5621,
mmu-mir-1941, mmu-mir-5626, mmu-mir-1929, mmu-mir-7220, mmu-mir-3090, mmu-mir-3061, mmu-mir-3091, mmu-mir-7211, mmu-mir-1947, mmu-mir-3095, mmu-mir-3073a, mmu-mir-1958, mmu-mir-1943, mmu-mir-3060, mmu-mir-3098, mmu-mir-3109
